Benign neoplasm of breast
Homo sapiens, Enrichr library PheWeb 2019

Set type: genes mapped to variants associated with a trait
Resource: http://pheweb.sph.umich.edu/

Genes (23):
- ACVR2A (activin A receptor type 2A)
- AGTPBP1 (ATP/GTP binding carboxypeptidase 1)
- COL21A1 (collagen type XXI alpha 1 chain)
- ERBIN (erbb2 interacting protein)
- GFRA2 (GDNF family receptor alpha 2)
- HMGN5 (high mobility group nucleosome binding domain 5)
- KCND3 (potassium voltage-gated channel subfamily D member 3)
- KLHL13 (kelch like family member 13)
- LINC01619 (long independently transcribed non-coding RNA 1619)
- MPHOSPH6 (M-phase phosphoprotein 6)
- MYO16 (myosin XVI)
- NEDD1 (NEDD1 gamma-tubulin ring complex targeting factor)
- NTRK2 (neurotrophic receptor tyrosine kinase 2)
- PIK3C3 (phosphatidylinositol 3-kinase catalytic subunit type 3)
- RP11-125O5.2
- SAMHD1 (SAM and HD domain containing deoxynucleoside triphosphate triphosphohydrolase 1)
- SCARB1 (scavenger receptor class B member 1)
- SCML4 (Scm polycomb group protein like 4)
- SCN5A (sodium voltage-gated channel alpha subunit 5)
- SLCO1B1 (solute carrier organic anion transporter family member 1B1)
- THRB (thyroid hormone receptor beta)
- TLDC2 (TBC/LysM-associated domain containing 2)
- TMEM47 (transmembrane protein 47)
